Organism: Homo sapiens
Source: Harmonizome dataset GeneSigDB Published Gene Signatures
Set type: PubMedID
Association: gene-PubMedID associations by PubMedID of publication reporting gene signature
Measurement: association by data aggregation

Genes (39):
ASH2L, BRF2, C11orf68, C2CD3, CCT5, COPS5, COQ4, DDX31, DUSP16, DVL3, ENTPD2, ERLIN2, ESR1, FADD, FAM220A, FSAF1, GNPAT, GPATCH2L, GTPBP8, KDM5A, KLHL7, LSM1, MCCC1, MGAM, MORN1,
MYCBP2, NDUFB5, NPL, NR1I3, PARP4, PIP4P1, PLCH2, PLGRKT, PPFIA1, PSCA, PSMB5, TOPBP1, TRIP13, ZBTB25

Gene set: 16715129-Table2
Study: PMID:16715129
Link: http://genesigdb.org/genesigdb/signaturedetail.jsp?signatureId=16715129-Table2
